Organism: Canis lupus familiaris
Source: miRDB v6.0
Method: targets predicted by MirTarget, scored from 50 to 100; a score above 80 is most likely real

Predicted targets, score 80 to 90 (66):
ABHD2, BRWD3, CAMTA1, CCDC3, CDK12, CELF1, CEP20, COPS4, CYP51A1, DUT, FAM133A, FASLG, FGA, FGFBP3, FMO1, GNA13, GPD1L, HECA, HERC3, HIPK3, HNRNPH3, HPS5, HTATSF1, ITGA6, ITGB6,
ITGB8, KBTBD8, LOC491788, LOC607095, LRRC8B, MAP7, MB21D2, MCC, MRFAP1, NCEH1, NUF2, OSBPL8, PAN3, PAXBP1, PIP4K2B, REST, RHOBTB1, SETX, SLC24A2, SLC30A5, SLITRK5, SOHLH2, SPMIP3, SSH2, STRIP2,
STT3B, STXBP5, TERF1, TIMD4, TM9SF2, TM9SF3, TMEM183A, TMEM45A, TRA2B, TRAM1, UBE2D2, UQCRH, YES1, ZC3H12C, ZIC3, ZNF461

Predicted targets, score 90 to 100 (36):
- ARK2N (arkadia (RNF111) N-terminal like PKA signaling regulator 2N)
- CBL (Cbl proto-oncogene)
- CCDC171 (coiled-coil domain containing 171)
- COPS8 (COP9 signalosome subunit 8)
- DHX40 (DEAH-box helicase 40)
- DNAJB14 (DnaJ heat shock protein family (Hsp40) member B14)
- DSN1 (DSN1 component of MIS12 kinetochore complex)
- EEA1 (early endosome antigen 1)
- FAM174A (family with sequence similarity 174 member A)
- FLRT2 (fibronectin leucine rich transmembrane protein 2)
- FSD1L (fibronectin type III and SPRY domain containing 1 like)
- KHDC4 (KH domain containing 4, pre-mRNA splicing factor)
- LIMS1 (LIM zinc finger domain containing 1)
- MBD4 (methyl-CpG binding domain 4, DNA glycosylase)
- MGARP (mitochondria localized glutamic acid rich protein)
- MORF4L2 (mortality factor 4 like 2)
- MRAP2 (melanocortin 2 receptor accessory protein 2)
- NEK7 (NIMA related kinase 7)
- PCDH18 (protocadherin 18)
- PIGG (phosphatidylinositol glycan anchor biosynthesis class G)
- POMP (proteasome maturation protein)
- PTPRG (protein tyrosine phosphatase receptor type G)
- QDPR (quinoid dihydropteridine reductase)
- RAPGEF2 (Rap guanine nucleotide exchange factor 2)
- RNF170 (ring finger protein 170)
- SEL1L (SEL1L adaptor subunit of ERAD E3 ubiquitin ligase)
- SLC5A8 (solute carrier family 5 member 8)
- SLF2 (SMC5-SMC6 complex localization factor 2)
- SMNDC1 (survival motor neuron domain containing 1)
- SNX25 (sorting nexin 25)
- SUZ12 (SUZ12 polycomb repressive complex 2 subunit)
- TFCP2 (transcription factor CP2)
- TJP1 (tight junction protein 1)
- TWF1 (twinfilin actin binding protein 1)
- UBE2K (ubiquitin conjugating enzyme E2 K)
- YIPF5 (Yip1 domain family member 5)

Transcript models since retired from RefSeq, score 80 or more (183):
XM_014115890, XM_014115888, XM_014117778, XM_005619190, XM_005635549, XM_014115662, XM_005618908, XM_014119393, XM_014119555, XM_014110588, XM_014115889, XM_014121092, XM_014111896, XM_005630704, XM_005617256, XM_014110455, XM_005629385, XM_014107806, XM_005618904, XM_014109167, XM_003639531, XM_014122315, XM_005639400, XM_005629169, XM_014110045,
XM_005640091, XM_014113891, XM_538800, XM_014121249, XM_014116422, XM_534599, XM_014119396, XM_014115664, XM_005639402, XM_014122310, XM_005637569, XM_014121606, XM_005622224, XM_005615498, XM_014122309, XM_014117777, XM_014112041, XM_014116111, XM_005624835, XM_014119400, XM_014117898, XM_014121085, XM_014117775, XM_014108132, XM_005626354,
XM_536035, XM_014122304, XM_014110781, XM_014113893, XM_014121251, XM_014112051, XM_005631781, XM_003433561, XM_014112047, XM_014112040, XM_537811, XM_005641874, XM_014119576, XM_014110282, XM_014115892, XM_014108215, XM_005639112, XM_014111897, XM_003640097, XM_014111898, XM_014122305, XM_005619811, XM_014122313, XM_005623386, XM_005618909,
XM_014116420, XM_014121086, XM_532888, XM_005619490, XM_014110589, XM_014121090, XM_014111710, XM_005621729, XM_014122314, XM_005636110, XM_005636107, XM_014119017, XM_846524, XM_014109174, XM_005629929, XM_005636171, XM_014112972, XM_014119572, XM_014110681, XM_005637629, XM_014122307, XM_005638390, XM_014113183, XM_005634334, XM_005636108,
XM_005633733, XM_014106504, XM_005619809, XM_005618880, XM_005629168, XM_005640090, XM_014119573, XM_005629173, XM_005638094, XM_005629787, XM_005637931, XM_014116421, XM_014120652, XM_014106503, XM_014113007, XM_014111895, XM_014121087, XM_014112275, XM_005623441, XM_014112052, XM_014119395, XM_014115895, XM_005618242, XM_005618243, XM_014109166,
XM_005636825, XM_533391, XM_014113895, XM_536680, XM_014122312, XM_003640017, XM_014119019, XM_014107804, XM_003433555, XM_014121776, XM_014121088, XM_543942, XM_014117776, XM_014122306, XM_535876, XM_005619810, XM_014122479, XM_537442, XM_014119394, XM_014110587, XM_005634332, XM_003432014, XM_014106499, XM_014121082, XM_005629387,
XM_005634333, XM_844638, XM_014118596, XM_014119397, XM_014111894, XM_005626066, XM_014119018, XM_005618218, XM_014115927, XM_014121089, XM_014107805, XM_014121861, XM_014112035, XM_005628606, XM_545371, XM_014112970, XM_014114706, XM_014115928, XM_005631925, XM_014120651, XM_014115929, XM_014116112, XM_014122308, XM_014112266, XM_005641699,
XM_014112063, XM_014115659, XM_014112054, XM_014121091, XM_014118822, XM_014121250, XM_005638093, XM_014108217

microRNA: cfa-miR-105b
